Organism: Homo sapiens
Source: miEAA, NPInter precursor

microRNAs (1):
- hsa-mir-320a

microRNA set: HNF1A
